# positive regulation of hematopoietic stem cell migration

Organism: Danio rerio
Source: Gene Ontology annotations
Aspect: biological process
Evidence codes: IMP mutant phenotype

Any process that activates or increases the frequency, rate or extent of hematopoietic stem cell migration.

Genes annotated directly (1):
- npas4l (neuronal PAS domain protein 4 like): acts upstream of or within, IMP PMID:36044573

Identifier: GO:2000473
Synonyms: positive regulation of hemopoietic stem cell migration
Parent terms: is a positive regulation of cell migration; is a regulation of hematopoietic stem cell migration
Regulates: positively regulates hematopoietic stem cell migration
